recombination hotspot binding
Rattus norvegicus, Gene Ontology annotations

Binding to a genomic region which promotes recombination.

Identifier: GO:0010844
Synonyms: DNA binding, recombination hotspot
Parent terms: is a DNA binding
Aspect: molecular function
Evidence codes: IBA biological aspect of ancestor; IEA electronic annotation; ISO sequence orthology; ISS sequence or structural similarity

Genes annotated directly (1):
- Prdm9 (PR/SET domain 9): enables, ISS; IBA; IEA; ISO
